Transcription factor: CREBL2 (cAMP responsive element binding protein like 2)
Species: Homo sapiens
Database: ChEA3 tissue library, urinary
Content: genes co-expressed with the factor in samples of this tissue

Co-expressed genes (300):
LMBRD1, ITM2B, SELENOP, HIBADH, REEP5, SDHD, TMT1A, DAZAP2, SARAF, CLDN10, SLC22A2, MAOB, CAT, CYSTM1, PHYH, TNFSF13, PEBP1, KCNJ16, SERPINA5, HADHB, SLC46A3, AQP1, RNLS, CRYL1, RERG,
EFHD1, CNDP2, BKGD, TMBIM6, FAM107B, LRRC19, ISCU, GNS, CYB5A, GHITM, SUCLG2, PLEKHB2, VTI1B, AUH, SLCO4C1, ACSS3, ACAT1, SLC3A1, CA12, RETREG2, MPC1, CTSO, KCNJ1, SLC16A12, TMEM37,
C1orf115, C11orf71, ALAD, RIDA, ASAH1, RGN, PBLD, GINM1, ALDH3A2, BBOX1, TCTA, TPMT, IMPA2, GATM, ACAA2, HYAL1, TMEM9B, KL, PHYHIPL, GLYAT, CLTRN, CXCL14, KNG1, BDH2, SLC16A9,
BHMT2, SHMT1, EPHX2, SERINC1, WDR72, DDAH1, ECHDC3, ACADSB, SUCNR1, CPVL, ALDH6A1, CGNL1, HLA-E, ENPP4, CLYBL, STOM, CBX7, DAB2, RAMP3, NDUFA5, PLPP1, NDFIP1, ATP6V1B2, DMGDH, TMEM213,
TMEM86A, SLC5A12, CLDN2, CMBL, NPR3, GBA3, SLC1A1, AIF1L, CD164, TGOLN2, CDH16, CPT1A, CCDC28A, ACE2, ALDOB, BHMT, GOT1, TMEM176A, NTN4, MOCS2, NOX4, LYRM9, OGDHL, ISCA1, AGXT2,
GLYATL1, GLRX, BCL2L10, PCK1, SLC17A1, CYS1, RRAGD, CYP27A1, DUSP3, TPRG1L, ABHD14B, FABP3, MMUT, ACSM2B, TYRP1, ACSL1, SLC17A3, CHDH, RBP5, ATP6V0E1, SLC6A13, AOX1, NFE2L1, DDO, SUCLG1,
GSTA1, GLUD1, CRY2, FBP1, ACSS1, THY1, DDC, ADI1, MTMR10, AMACR, TNFSF12, TCN2, SPX, PLPPR1, FAHD1, ACBD5, ANPEP, USP2, DIO1, HLA-DMA, FBXL5, SLC7A7, SLC28A1, ATP6V1E1, TPP1,
PDK4, CTXN3, GALM, HAO2, SLC13A1, TFEC, HPN, SLC13A3, SLC23A1, TSPAN33, TMEM52B, RAB17, TMBIM4, PAH, MSRA, FOLR1, HOGA1, HNMT, CPQ, HGD, CLRN3, CNPPD1, TRPV4, TMEM72, EDDM3A,
FBXO21, HSD11B2, PLPP3, KIF3B, CTC-224D3.1, SLC22A11, ACADM, TINAG, GPD1, ENPP2, LYRM1, ECI2, FXYD2, RNF152, GSTA2, SLC25A30, TDP2, ACY1, PIPOX, RCAN2, NAT8, AZGP1, RASSF4, CD74, DHRS12,
MAN1A1, ANK2, IGFBP4, AGMAT, ASB13, ACOX2, MICU2, SGPP1, ECHS1, ACY3, GSTK1, TMEM174, NELL1, PARM1, ACSM2A, AZGP1P1, CFI, PEPD, AK3, SLC36A2, ST6GAL1, ABAT, GJB1, GPRC5B, SLC22A8,
FTL, SLC10A2, GPAT3, TMIGD1, MAJIN, SLC43A2, SLC16A4, THNSL2, TTC38, FUT6, SLC23A3, SMPD1, GGACT, ALDH4A1, ENTPD5, XPNPEP2, RTL4, SCNN1G, CTSB, SLC22A6, CYFIP2, FGL2, PLG, MTFR1L, TMEM220,
RP11-459D22.1, TSPAN12, UMOD, AKR7A3, AP000445.1, PCBD1, FGF1, PCCA, TNS3, SMPDL3A, ALDH9A1, SCP2, PCYOX1, MTARC2, HDHD3, NPL, PDZK1IP1, SLC47A1, ARHGAP24, EHHADH, ECH1, ACO1, C11orf52, EMX1, SLC6A19
